Organism: Mus musculus
Source: MSigDB 2026.2.Mm, Mammalian Phenotype Ontology

Members (5):
Ascl1 Crh Fbn1 Hes1 Neurod1

Gene set: MP_ABNORMAL_SOLITARY_PULMONARY_NEUROENDOCRINE_CELL_MORPHOLOGY
any structural anomaly of the specialized non-ciliated, round- to oval-shaped epithelial cells found as solitary cells in the nasal respiratory epithelium and the mucosa of the larynx, trachea and bronchi up to the terminal bronchioles; PNECs are the first cell type to differentiate during early fetal lung development, produce amine (e.g. serotonin, 5-HT) and peptides (e.g. bombesin, calcitonin) with growth factor-like properties, and appear to be involved in processes ranging from lung development and respiratory physiology to repair, disease and carcinogenesis
Exact source: MP:0010914
